GO term: protein ubiquitination
Species: Canis lupus familiaris
Database: Gene Ontology annotations
Description: The process in which one or more ubiquitin groups are added to a protein.
Identifier: GO:0016567
Synonyms: protein ubiquitinylation; protein ubiquitylation
Parent terms: is a protein modification by small protein conjugation
Child terms with annotated genes: protein polyubiquitination (192); protein monoubiquitination (31); protein autoubiquitination (43)
Aspect: biological process
Evidence codes: IBA biological aspect of ancestor; IEA electronic annotation; ISS sequence or structural similarity

Genes annotated directly (2):
- MDM2 (MDM2 proto-oncogene): involved in, ISS; IEA
- FBXL15 (F-box and leucine rich repeat protein 15): involved in, ISS; IEA

Genes annotated directly: involved in, IEA (247):
ASB17, LOC607817, UBA7, KLHL21, MIB1, PPIL2, ARRB2, RNF20, TNFAIP1, DCAF13, FBXO25, CUL9, RAB40B, TRIM33, NUB1, TRIM24, ASB12, DCAF17, AREL1, RNF144A, RNF186, TULP4, LOC119877539, UBE3A, LOC111090648,
FBXO2, RNF14, SH3RF1, CBLB, CUL5, ITCH, LTN1, LZTR1, MARCHF8, TTC3, ASB14, RNF19B, RNF31, A0A8I3P1G9, RNF170, CDC23, WDSUB1, ASB18, RNF212B, ASB2, ASB4, TRIM28, RNF123, HECW2, RNF146,
ASB10, FBXO4, MARCHF9, ARIH1, CUL2, BRCA1, FBXL3, RNF44, UVSSA, CCNF, PELI2, HACE1, MYCBP2, ZNRF3, SOCS6, RCHY1, ANAPC5, TRIP12, TRIM3, SOCS2, OS9, FBXO48, UBE2B, UBE2G1, ASB15,
PRPF19, RNF41, FBXO43, VCP, KLHL24, TRIM23, TRIM47, ANKRD9, ASB3, ABCB11, KLHL3, KEAP1, UBA6, LOC119863875, PRKN, SHARPIN, FBXO5, UBA1, DCAF11, PINK1, RFWD3, NFE2L2, KCTD11, MGRN1, CUL7,
RNF125, DTX3, STUB1, NEDD4L, UBE4A, ASB8, DTX4, FBXL5, MARCHF4, SPSB2, RNF38, TRAF6, SOCS5, CHFR, PELI3, DCAF1, UBE4B, LOC607889, MUL1, KLHL36, ANKIB1, RNF114, VSIG10, ASB16, CBLC,
LOC102153893, KLHL8, TRAF3IP2, KCTD21, RNF217, WWP1, RNF157, ANAPC4, DTX1, WWP2, TMEM129, DTX2, ANAPC2, VHL, MDM4, NEUROD2, HECTD1, SKP1, RNF40, ASB5, RNF151, AMFR, FBXL17, SDE2, SIAH3,
HUWE1, SH3RF3, ARRDC1, KLHL17, SOCS3, CNOT4, HECW1, FBXO7, SH3RF2, FBXO9, PELI1, RNF138, SMURF1, DZIP3, ARIH2, FBXL2, NEURL2, RNF111, KLHL7, KLHL13, A0A8I3NX79, SMURF2, KLHL2, RNF19A, SPSB1,
MARCHF11, ASB7, TRIM32, KLHL25, RNF25, TRIM21, MAGEF1, RAB40C, UBAC1, TRIM11, KLHL18, FBXL7, KLHL20, SPSB4, A0A8I3NLZ1, ASB11, CRBN, LOC609637, KLHL15, KLHL41, MYLIP, RING1, TRIM37, RNF168, TRIM41,
FBXO45, RNF144B, CBL, NSMCE2, CUL3, FBXO36, RAD18, MARCHF2, BIRC7, RNF181, VCPIP1, RBBP6, SPOP, SIAH2, TRIM50, RNF2, SIAH1, LOC476784, ENC1, RNF43, TRPC4AP, RNF166, UBE2D2, SOCS7, A0A8I3PGB2,
KLHL22, RNF5, A0A8I3NBN9, DDB1, CISH, SOCS4, CUL4B, ATG3, DTX3L, MARCHF1, ASB1, ASB6, NEDD4, WSB1, SYVN1, TRAF7, FBXW5, ARRDC4, SPSB3, PJA2, MARCHF6, A0A8I3S780

Genes annotated directly: involved in, IBA; IEA (47):
- UBR1 (ubiquitin protein ligase E3 component n-recognin 1)
- KCTD10 (potassium channel tetramerization domain containing 10)
- CDC16 (cell division cycle 16)
- PDZRN3 (PDZ domain containing ring finger 3)
- ZNF598 (zinc finger protein 598, E3 ubiquitin ligase)
- CAND1 (cullin associated and neddylation dissociated 1)
- LOC491808 (E3 ubiquitin-protein ligase RLIM-like)
- ANAPC7 (anaphase promoting complex subunit 7)
- HERC6 (HECT and RLD domain containing E3 ubiquitin protein ligase family member 6)
- HERC3 (HECT and RLD domain containing E3 ubiquitin protein ligase 3)
- RNF183 (ring finger protein 183)
- DET1 (DET1 partner of COP1 E3 ubiquitin ligase)
- MKRN2 (makorin ring finger protein 2)
- UHRF1 (ubiquitin like with PHD and ring finger domains 1)
- HERC4 (HECT and RLD domain containing E3 ubiquitin protein ligase 4)
- MARCHF3 (membrane associated ring-CH-type finger 3)
- RNF220 (ring finger protein 220)
- FBXW8 (F-box and WD repeat domain containing 8)
- CUL4A (cullin 4A)
- FBXO32 (F-box protein 32)
- LOC119868770 (ubiquitin-like modifier-activating enzyme 1)
- HERC5 (HECT and RLD domain containing E3 ubiquitin protein ligase 5)
- RNF6 (ring finger protein 6)
- BRAP (BRCA1 associated protein)
- RNF208 (ring finger protein 208)
- RNF223 (ring finger protein 223)
- TRAIP (TRAF interacting protein)
- UBR2 (ubiquitin protein ligase E3 component n-recognin 2)
- RNF182 (ring finger protein 182)
- EIPR1 (EARP complex and GARP complex interacting protein 1)
- RLIM (ring finger protein, LIM domain interacting)
- RNF227 (ring finger protein 227)
- KCTD13 (potassium channel tetramerization domain containing 13)
- ASB13 (ankyrin repeat and SOCS box containing 13)
- LOC119868744 (ubiquitin-like modifier-activating enzyme 1)
- UHRF2 (ubiquitin like with PHD and ring finger domains 2)
- MSL2 (MSL complex subunit 2)
- ASB9 (ankyrin repeat and SOCS box containing 9)
- A0A8I3PSF2
- MKRN3 (makorin ring finger protein 3)
- RNF225 (ring finger protein 225)
- UBR3 (ubiquitin protein ligase E3 component n-recognin 3)
- MKRN1 (makorin ring finger protein 1)
- ANAPC11 (anaphase promoting complex subunit 11)
- RNF130 (ring finger protein 130)
- CUL1 (cullin 1)
- CDC27 (cell division cycle 27)

Genes annotated directly: involved in, IBA (15):
- A0A8I3PKY7
- LOC119868768 (cullin-4B-like)
- A0A8I3S0P7
- UBC (ubiquitin C)
- UBA52 (ubiquitin A-52 residue ribosomal protein fusion product 1)
- LOC119868778 (cullin-4B-like)
- LOC100685053 (ubiquitin)
- A0A8I3P446
- RNF7 (ring finger protein 7)
- RPS27A (ribosomal protein S27a)
- A0A8I3PFZ3
- CAND2 (cullin associated and neddylation dissociated 2 (putative))
- UBB (ubiquitin B)
- A0A8I3NPP5
- A0A8I3NUE4

Genes annotated directly: involved in, IEA; IBA (7):
- DCAF15 (DDB1 and CUL4 associated factor 15)
- CBLL1 (Cbl proto-oncogene like 1)
- ANAPC16 (anaphase promoting complex subunit 16)
- PCNP (PEST proteolytic signal containing nuclear protein)
- MIB2 (MIB E3 ubiquitin protein ligase 2)
- RNF103 (ring finger protein 103)
- HERC2 (HECT and RLD domain containing E3 ubiquitin protein ligase 2)

Shown not to apply (1):
- NEDD8 (NEDD8 ubiquitin like modifier): involved in, IBA

Further genes annotated to more specific terms (115):
- A0A8I3N4L9
- A0A8I3N8B9
- A0A8I3NFQ4
- A0A8I3P206
- A0A8I3P4F1
- A0A8I3PBI6
- A0A8I3PFH5
- A0A8I3PP13
- A0A8I3PZ48
- A0A8I3Q523
- AKTIP (AKT interacting protein)
- AMBRA1 (autophagy and beclin 1 regulator 1)
- ANAPC1 (anaphase promoting complex subunit 1)
- ANAPC10 (anaphase promoting complex subunit 10)
- ANAPC13 (anaphase promoting complex subunit 13)
- BARD1 (BRCA1 associated RING domain 1)
- BFAR (bifunctional apoptosis regulator)
- BIRC2 (baculoviral IAP repeat containing 2)
- BTRC (beta-transducin repeat containing E3 ubiquitin protein ligase)
- CDC26 (cell division cycle 26)
- CDC34 (cell division cycle 34, ubiqiutin conjugating enzyme)
- CTNNB1 (catenin beta 1)
- DDB2 (damage specific DNA binding protein 2)
- DTL (denticleless E3 ubiquitin protein ligase homolog)
- ERCC8 (ERCC excision repair 8, CSA ubiquitin ligase complex subunit)
- FANCL (FA complementation group L)
- FBXO22 (F-box protein 22)
- FBXO28 (F-box protein 28)
- FBXO38 (F-box protein 38)
- FBXW11 (F-box and WD repeat domain containing 11)
- HECTD2 (HECT domain E3 ubiquitin protein ligase 2)
- HLTF (helicase like transcription factor)
- IRF2BP1 (interferon regulatory factor 2 binding protein 1)
- KBTBD2 (kelch repeat and BTB domain containing 2)
- KBTBD6 (kelch repeat and BTB domain containing 6)
- KBTBD8 (kelch repeat and BTB domain containing 8)
- KLHL42 (kelch like family member 42)
- LOC100856010 (ubiquitin-conjugating enzyme E2 B-like)
- LOC102155658 (ubiquitin-conjugating enzyme E2 L3-like)
- LOC102156002 (BRCA1-associated RING domain protein 1-like)
- LOC111094434 (ubiquitin-conjugating enzyme E2 N-like)
- LOC119868036 (ubiquitin-conjugating enzyme E2 variant 2)
- LOC475563 (ubiquitin-conjugating enzyme E2 E1-like)
- LRSAM1 (leucine rich repeat and sterile alpha motif containing 1)
- MAGEL2 (MAGE family member L2)
- MARCHF5 (membrane associated ring-CH-type finger 5)
- MARCHF7 (membrane associated ring-CH-type finger 7)
- MTPN (myotrophin)
- NEURL1 (neuralized E3 ubiquitin protein ligase 1)
- NFX1 (nuclear transcription factor, X-box binding 1)
- NHLRC1 (NHL repeat containing E3 ubiquitin protein ligase 1)
- NHLRC3 (NHL repeat containing 3)
- NQO1 (NAD(P)H quinone dehydrogenase 1)
- OBI1 (ORC ubiquitin ligase 1)
- PEX10 (peroxisomal biogenesis factor 10)
- PEX12 (peroxisomal biogenesis factor 12)
- PEX2 (peroxisomal biogenesis factor 2)
- RAG1 (recombination activating 1)
- RBCK1 (RANBP2-type and C3HC4-type zinc finger containing 1)
- RC3H1 (ring finger and CCCH-type domains 1)
- RC3H2 (ring finger and CCCH-type domains 2)
- RNF10 (ring finger protein 10)
- RNF11 (ring finger protein 11)
- RNF112 (ring finger protein 112)
- RNF135 (ring finger protein 135)
- RNF141 (ring finger protein 141)
- RNF180 (ring finger protein 180)
- RNF34 (ring finger protein 34)
- RNF39 (ring finger protein 39)
- RUSC1 (RUN and SH3 domain containing 1)
- SHPRH (SNF2 histone linker PHD RING helicase)
- SKP2 (S-phase kinase associated protein 2)
- TNKS2 (tankyrase 2)
- TOPORS (TOP1 binding arginine/serine rich protein, E3 ubiquitin ligase)
- TOPORSL (topoisomerase I binding, arginine and serine rich like)
- TRAF2 (TNF receptor associated factor 2)
- TRIM10 (tripartite motif containing 10)
- TRIM2 (tripartite motif containing 2)
- TRIM22 (tripartite motif containing 22)
- TRIM25 (tripartite motif containing 25)
- TRIM27 (tripartite motif containing 27)
- TRIM45 (tripartite motif containing 45)
- TRIM55 (tripartite motif containing 55)
- TRIM56 (tripartite motif containing 56)
- TRIM6 (tripartite motif containing 6)
- TRIM62 (tripartite motif containing 62)
- TRIM65 (tripartite motif containing 65)
- TRIM68 (tripartite motif containing 68)
- TRIM71 (tripartite motif containing 71)
- UBE2C (ubiquitin conjugating enzyme E2 C)
- UBE2D1 (ubiquitin conjugating enzyme E2 D1)
- UBE2E1 (ubiquitin conjugating enzyme E2 E1)
- UBE2E2 (ubiquitin conjugating enzyme E2 E2)
- UBE2E3 (ubiquitin conjugating enzyme E2 E3)
- UBE2H (ubiquitin conjugating enzyme E2 H)
- UBE2J1 (ubiquitin conjugating enzyme E2 J1)
- UBE2J2 (ubiquitin conjugating enzyme E2 J2)
- UBE2K (ubiquitin conjugating enzyme E2 K)
- UBE2L3 (ubiquitin conjugating enzyme E2 L3)
- UBE2R2 (ubiquitin conjugating enzyme E2 R2)
- UBE2S (ubiquitin conjugating enzyme E2 S)
- UBE2T (ubiquitin conjugating enzyme E2 T)
- UBE2U (ubiquitin conjugating enzyme E2 U)
- UBE2V1 (ubiquitin conjugating enzyme E2 V1)
- UBE2W (ubiquitin conjugating enzyme E2 W)
- UBE3B (ubiquitin protein ligase E3B)
- UBE3C (ubiquitin protein ligase E3C)
- UBE3D (ubiquitin protein ligase E3D)
- UBR4 (ubiquitin protein ligase E3 component n-recognin 4)
- UBR5 (ubiquitin protein ligase E3 component n-recognin 5)
- WDR24 (WD repeat domain 24)
- ZFP91 (ZFP91 zinc finger protein, atypical E3 ubiquitin ligase)
- ZNRF1 (zinc and ring finger 1)
- ZNRF2 (zinc and ring finger 2)
- ZSWIM2 (zinc finger SWIM-type containing 2)
